primary alcohol metabolic process (GO:0034308)
Danio rerio, FishEnrichr library GO Biological Process 2018

Set type: genes annotated to a Gene Ontology biological process

Genes (10):
lratb.1, napepld, adh8a, pecr, retsat.2, rdh1, dhrs9, retsat.1, aldh1a2, adh8b
